Ctf18 RFC-like complex
Aspergillus nidulans FGSC A4, Gene Ontology annotations

A heptameric complex related to replication factor C, which loads the DNA polymerase processivity factor proliferating cell nuclear antigen (PCNA) onto DNA and plays a vital role in chromosome cohesion. In Saccharomyces the subunits are known as Ctf18p, Rfc2p, Rfc3p, Rfc4p, Rfc5p, Dcc1p, and Ctf8p.

Identifier: GO:0031390
Synonyms: Ctf18-RFC; Ctf18-RLC; RFC (Ctf18)
Parent terms: is a nuclear protein-containing complex; part of chromosome
Aspect: cellular component
Evidence codes: IBA biological aspect of ancestor; IEA electronic annotation

Genes annotated directly (6):
- ANIA_02160 (putative sister chromatid cohesion protein Dcc1): part of, IBA; IEA
- ANIA_02969 (replication factor C subunit 2): part of, IEA
- ANIA_06300 (replication factor C subunit 5): part of, IBA; IEA
- ANIA_06517 (replication factor C subunit 4): part of, IBA
- ANIA_08064 (replication factor C subunit 3): part of, IBA; IEA
- ANIA_10253 (Ctf8 family protein): part of, IEA
